# GOBP_PYRAMIDAL_NEURON_DIFFERENTIATION

Organism: Homo sapiens
Source: MSigDB 2026.2.Hs, GO biological process

pyramidal neuron differentiation

Members (11):
- PLXNA3 (plexin A3)
- OGDH (oxoglutarate dehydrogenase)
- ZMIZ1 (zinc finger MIZ-type containing 1)
- TUBA1A (tubulin alpha 1a)
- UQCRQ (ubiquinol-cytochrome c reductase complex III subunit VII)
- SCYL2 (SCY1 like pseudokinase 2)
- ATP7A (ATPase copper transporting alpha)
- ADAT3 (adenosine deaminase tRNA specific 3)
- DISC1 (DISC1 scaffold protein)
- FGFR2 (fibroblast growth factor receptor 2)
- ADAT2 (adenosine deaminase tRNA specific 2)

Exact source: GO:0021859
